Relations of Homo sapiens HES5 in curated interaction databases, through Pathway Commons

HES5 interacts with ATOH1 (HPRD) [PMID 14757642]; H1-4 (IntAct) [PMID 25490446]; H4C1 (IntAct) [PMID 25490446]; H4C11 (IntAct) [PMID 25490446]; H4C12 (IntAct) [PMID 25490446]; H4C13 (IntAct) [PMID 25490446]; H4C14 (IntAct) [PMID 25490446]; H4C15 (IntAct) [PMID 25490446]; H4C16 (IntAct) [PMID 25490446]; H4C2 (IntAct) [PMID 25490446]; H4C3 (IntAct) [PMID 25490446]; H4C4 (IntAct) [PMID 25490446]; H4C5 (IntAct) [PMID 25490446]; H4C6 (IntAct) [PMID 25490446]; H4C8 (IntAct) [PMID 25490446]; H4C9 (IntAct) [PMID 25490446]; JAK2 (BioGRID/HPRD) [PMID 15156153]; SIRT1 (IntAct) [PMID 25490446]; STAT3 (BioGRID/HPRD) [PMID 15156153]; TCF3 (HPRD) [PMID 14757642]; TNFSF14 (IntAct) [PMID 33179750].